6,7-dihydropteridine reductase activity
Bos taurus, Gene Ontology annotations

Catalysis of the reaction: NAD(P)+ + 5,6,7,8-tetrahydropteridine = NAD(P)H + H+ + 6,7-dihydropteridine.

Identifier: GO:0004155
Synonyms: dihydropteridine reductase activity
Parent terms: is a oxidoreductase activity, acting on the CH-NH group of donors, NAD or NADP as acceptor
Aspect: molecular function
Evidence codes: IBA biological aspect of ancestor; IEA electronic annotation; ISS sequence or structural similarity

Genes annotated directly (1):
- QDPR (quinoid dihydropteridine reductase): enables, IEA; ISS; IBA
